Cell type: Sertoli cells
Species: Mus musculus
Database: PanglaoDB
Organ: Reproductive
Germ layer: Mesoderm

Canonical markers (67):
- Wt1 (WT1 transcription factor)
- Prnd (prion like protein doppel)
- Gata6 (GATA binding protein 6)
- Nxf3 (nuclear RNA export factor 3)
- Aard (alanine and arginine rich domain containing protein)
- Fshr (follicle stimulating hormone receptor)
- Gba2 (glucosidase beta 2)
- Abcg8 (ATP binding cassette subfamily G member 8)
- Serpina3n (serine (or cysteine) peptidase inhibitor, clade A, member 3N)
- Eps8 (EGFR pathway substrate 8)
- Defb19 (defensin beta 19)
- Padi2 (peptidyl arginine deiminase, type II)
- Slc16a3 (solute carrier family 16 (monocarboxylic acid transporters), member 3)
- Ar (androgen receptor)
- Mro (maestro)
- Wnt6 (WNT family member 6)
- Amhr2 (anti-Mullerian hormone type 2 receptor)
- Sox9 (SRY (sex determining region Y)-box 9)
- Hes5 (hes family bHLH transcription factor 5)
- Tsx (testis specific X-linked gene)
- Serping1 (serine (or cysteine) peptidase inhibitor, clade G, member 1)
- Msi1 (musashi RNA-binding protein 1)
- Hsd17b1 (hydroxysteroid (17-beta) dehydrogenase 1)
- Dhh (desert hedgehog)
- Inha (inhibin alpha)
- Cst12 (cystatin 12)
- Amh (anti-Mullerian hormone)
- Kitl (kit ligand)
- Rxrb (retinoid X receptor beta)
- Wfdc2 (WAP four-disulfide core domain 2)
- Gdnf (glial cell line derived neurotrophic factor)
- Shbg (sex hormone binding globulin)
- Clu (clusterin)
- Hspbap1 (Hspb associated protein 1)
- Nf2 (neurofibromin 2)
- Rhox8 (reproductive homeobox 8)
- Pfkfb3 (6-phosphofructo-2-kinase/fructose-2,6-biphosphatase 3)
- Cd55 (CD55 molecule, decay accelerating factor for complement)
- Phf7 (PHD finger protein 7)
- Scx (scleraxis scleraxis bHLH transcription factor)
- Ctsa (cathepsin A)
- Notch2 (notch 2)
- Diaph2 (diaphanous related formin 2)
- Bcar3 (breast cancer anti-estrogen resistance 3)
- Gata4 (GATA binding protein 4)
- Gamt (guanidinoacetate methyltransferase)
- Tmem184a (transmembrane protein 184a)
- Cxcl12 (C-X-C motif chemokine ligand 12)
- Cd46 (CD46 antigen, complement regulatory protein)
- Cldn11 (claudin 11)
- Cst9 (cystatin 9)
- Ccl9 (C-C motif chemokine ligand 9)
- Ankrd7 (ankyrin repeat domain 7)
- Nr1h2 (nuclear receptor subfamily 1, group H, member 2)
- Meig1 (meiosis expressed gene 1)
- Prlr (prolactin receptor)
- Star (steroidogenic acute regulatory protein)
- Etd (embryonic testis differentiation)
- Serpinb9 (serine (or cysteine) peptidase inhibitor, clade B, member 9)
- Ocln (occludin)
- Hsd17b3 (hydroxysteroid (17-beta) dehydrogenase 3)
- Stim1 (stromal interaction molecule 1)
- Des (desmin)
- Mafb (MAF bZIP transcription factor B)
- Gata1 (GATA binding protein 1)
- Inhbb (inhibin beta-B)
- Gstm6 (glutathione S-transferase, mu 6)

Other markers (2):
Sema5b, Fas
